Gene list: PMC12448905-vlaf042_supplementary_data.pdf-102-DPF1_DPF1
Species: Homo sapiens
Database: Harmonizome dataset Rummagene Transcription Factor Associations 2026
Study: PMC12448905
Set type: transcription factor
Association: gene-transcription factor associations from automated text-mining of biomedical literature
Measurement: association by text-mining

Genes (64):
CALHM6, DPH2, DPY19L1, DRAM1, DSCC1, DSN1, DSP, DTL, DUS3L, DUSP10, DUSP5, E2F1, E2F3, E2F5, EAF2, EBNA1BP2, ECE2, ECT2, EDNRB, EEF1E1, EFHD2, EGLN3, EHF, EIF5A, ELF3,
ELOVL6, EME1, EML5, ENO1, EPHB1, EPSTI1, ERAP1, ERAP2, EREG, ERN1, ERRFI1, ESF1, ESM1, ETS1, ETV4, EVA1C, EVI2A, EVI2B, EXO1, EXOC6, EXOSC2, EXOSC5, EXOSC8, EXOSC9, EZH2,
FABP5, FAM110B, FAM111A, FAM111B, FAM222A, FANCG, FANCI, FANCM, FARSB, FAS, FASTKD3, FBXO34, INSYN2A, RUMY2
